# liposaccharide metabolic process

Organism: Homo sapiens
Source: Harmonizome dataset GO Biological Process Annotations 2015
Set type: biological process

The chemical reactions and pathways involving liposaccharide. (Gene Ontology, GO_1903509)

Genes (90):
- ST3GAL5 (ST3 beta-galactoside alpha-2,3-sialyltransferase 5)
- NEU2 (neuraminidase 2)
- ST6GALNAC5 (ST6 N-acetylgalactosaminide alpha-2,6-sialyltransferase 5)
- PIGA (phosphatidylinositol glycan anchor biosynthesis class A)
- ALDH5A1 (aldehyde dehydrogenase 5 family member A1)
- ST8SIA4 (ST8 alpha-N-acetyl-neuraminide alpha-2,8-sialyltransferase 4)
- ST8SIA6 (ST8 alpha-N-acetyl-neuraminide alpha-2,8-sialyltransferase 6)
- GBA3 (glucosylceramidase beta 3 (gene/pseudogene))
- ST6GALNAC6 (ST6 N-acetylgalactosaminide alpha-2,6-sialyltransferase 6)
- ITGB8 (integrin subunit beta 8)
- PIGB (phosphatidylinositol glycan anchor biosynthesis class B)
- GPLD1 (glycosylphosphatidylinositol specific phospholipase D1)
- MPPE1 (metallophosphoesterase 1)
- DPM3 (dolichyl-phosphate mannosyltransferase subunit 3, regulatory)
- PIGF (phosphatidylinositol glycan anchor biosynthesis class F)
- ARSK (arylsulfatase family member K)
- ST3GAL6 (ST3 beta-galactoside alpha-2,3-sialyltransferase 6)
- CTSA (cathepsin A)
- UGT8 (UDP glycosyltransferase 8)
- GLB1 (galactosidase beta 1)
- ASAH1 (N-acylsphingosine amidohydrolase 1)
- ST8SIA5 (ST8 alpha-N-acetyl-neuraminide alpha-2,8-sialyltransferase 5)
- ARSD (arylsulfatase D)
- ALG1 (ALG1 chitobiosyldiphosphodolichol beta-mannosyltransferase)
- PIGO (phosphatidylinositol glycan anchor biosynthesis class O)
- GM2A (ganglioside GM2 activator)
- STS (steroid sulfatase)
- SUMF1 (sulfatase modifying factor 1)
- A3GALT2 (alpha 1,3-galactosyltransferase 2)
- PGAP3 (post-GPI attachment to proteins phospholipase 3)
- CWH43 (cell wall biogenesis 43 C-terminal homolog)
- PIGC (phosphatidylinositol glycan anchor biosynthesis class C)
- PIGG (phosphatidylinositol glycan anchor biosynthesis class G (EMM blood group))
- NEU1 (neuraminidase 1)
- ASAH2 (N-acylsphingosine amidohydrolase 2)
- CLN6 (CLN6 transmembrane ER protein)
- CERK (ceramide kinase)
- ARSI (arylsulfatase family member I)
- PGAP2 (post-GPI attachment to proteins 2)
- GBGT1 (globoside alpha-1,3-N-acetylgalactosaminyltransferase 1 (FORS blood group))
- ST8SIA3 (ST8 alpha-N-acetyl-neuraminide alpha-2,8-sialyltransferase 3)
- ST6GALNAC3 (ST6 N-acetylgalactosaminide alpha-2,6-sialyltransferase 3)
- ARSH (arylsulfatase family member H)
- ARSA (arylsulfatase A)
- BAX (BCL2 associated X, apoptosis regulator)
- B4GALNT1 (beta-1,4-N-acetyl-galactosaminyltransferase 1)
- PIGH (phosphatidylinositol glycan anchor biosynthesis class H)
- DPM2 (dolichyl-phosphate mannosyltransferase subunit 2, regulatory)
- ARSG (arylsulfatase G)
- NEU3 (neuraminidase 3)
- SERAC1 (serine active site containing 1)
- HEXB (hexosaminidase subunit beta)
- PYURF (PIGY upstream open reading frame)
- ST8SIA2 (ST8 alpha-N-acetyl-neuraminide alpha-2,8-sialyltransferase 2)
- ARSJ (arylsulfatase family member J)
- PIGV (phosphatidylinositol glycan anchor biosynthesis class V)
- ST6GALNAC4 (ST6 N-acetylgalactosaminide alpha-2,6-sialyltransferase 4)
- ST8SIA1 (ST8 alpha-N-acetyl-neuraminide alpha-2,8-sialyltransferase 1)
- SMPD3 (sphingomyelin phosphodiesterase 3)
- B3GNT5 (UDP-GlcNAc:betaGal beta-1,3-N-acetylglucosaminyltransferase 5)
- CREM (cAMP responsive element modulator)
- NEU4 (neuraminidase 4)
- ARSF (arylsulfatase F)
- ENPP7 (ectonucleotide pyrophosphatase/phosphodiesterase 7)
- SMPD4 (sphingomyelin phosphodiesterase 4)
- SMPD2 (sphingomyelin phosphodiesterase 2)
- GLA (galactosidase alpha)
- UGCG (UDP-glucose ceramide glucosyltransferase)
- PIGW (phosphatidylinositol glycan anchor biosynthesis class W)
- GALC (galactosylceramidase)
- ARSB (arylsulfatase B)
- DPM1 (dolichyl-phosphate mannosyltransferase subunit 1, catalytic)
- PSAP (prosaposin)
- GBA2 (glucosylceramidase beta 2)
- SMPD1 (sphingomyelin phosphodiesterase 1)
- GBA1 (glucosylceramidase beta 1)
- A4GALT (alpha 1,4-galactosyltransferase (P1PK blood group))
- GAL3ST1 (galactose-3-O-sulfotransferase 1)
- PNLIPRP2 (pancreatic lipase related protein 2 (gene/pseudogene))
- KIT (KIT proto-oncogene, receptor tyrosine kinase)
- LARGE1 (LARGE xylosyl- and glucuronyltransferase 1)
- HEXA (hexosaminidase subunit alpha)
- PIGZ (phosphatidylinositol glycan anchor biosynthesis class Z (Gwada blood group))
- ARSL (arylsulfatase L)
- NANS (N-acetylneuraminate synthase)
- PIGY (phosphatidylinositol glycan anchor biosynthesis class Y)
- NAGA (alpha-N-acetylgalactosaminidase)
- CLN3 (CLN3 lysosomal/endosomal transmembrane protein, battenin)
- PIGU (phosphatidylinositol glycan anchor biosynthesis class U)
- PIGL (phosphatidylinositol glycan anchor biosynthesis class L)

Link: http://amigo.geneontology.org/amigo/term/GO:1903509
